Prolonged central motor conduction time
Homo sapiens, Human Phenotype Ontology gene annotations

Increased duration of the central motor conduction time (CMCT). The CMCT estimates the conduction time of corticospinal fibers between motor cortex and spinal (or bulbar) motoneurons. It includes the times for excitation of cortical cells, conduction via the corticobulbar-corticospinal tract and excitation of the motoneuron sufficient to reach its firing threshold. CMCT is calculated by subtracting the peripheral conduction time from the MEP latency recorded after cortical stimulation.

Identifier: HP:0034399
Parent terms: is a Abnormality of central motor conduction

Genes with this phenotype in their diseases (1):
- CPT1C (carnitine palmitoyltransferase 1C): hereditary spastic paraplegia 73 (OMIM:616282, 6/6)
